gef
Homo sapiens, Harmonizome dataset GeneRIF Biological Term Annotations

Stimulates the exchange of guanyl nucleotides associated with a GTPase. Under normal cellular physiological conditions, the concentration of GTP is higher than that of GDP, favoring the replacement of GDP by GTP in association with the GTPase. (Gene Ontology, GO_0005085)

Set type: biological term
Association: gene-biological term associations from literature-supported statements describing functions of genes
Measurement: association by literature curation

Genes (62):
- AKAP13 (A-kinase anchoring protein 13)
- ANKS1A (ankyrin repeat and sterile alpha motif domain containing 1A)
- ARF1 (ARF GTPase 1)
- ARFGEF1 (ARF guanine nucleotide exchange factor 1)
- ARFGEF2 (ARF guanine nucleotide exchange factor 2)
- ARHGEF1 (Rho guanine nucleotide exchange factor 1)
- ARHGEF10 (Rho guanine nucleotide exchange factor 10)
- ARHGEF12 (Rho guanine nucleotide exchange factor 12)
- ARHGEF15 (Rho guanine nucleotide exchange factor 15)
- ARHGEF17 (Rho guanine nucleotide exchange factor 17)
- ARHGEF25 (Rho guanine nucleotide exchange factor 25)
- ARHGEF26 (Rho guanine nucleotide exchange factor 26)
- BCR (BCR activator of RhoGEF and GTPase)
- CCDC88A (coiled-coil and HOOK domain protein 88A)
- CDC42 (cell division cycle 42)
- CDH5 (cadherin 5)
- CYTH2 (cytohesin 2)
- DNMBP (dynamin binding protein)
- DOCK6 (dedicator of cytokinesis 6)
- DOCK7 (dedicator of cytokinesis 7)
- ECT2 (epithelial cell transforming 2)
- EGF (epidermal growth factor)
- EGFR (epidermal growth factor receptor)
- EIF2B4 (eukaryotic translation initiation factor 2B subunit delta)
- ELMO1 (engulfment and cell motility 1)
- EPHA8 (EPH receptor A8)
- FGD4 (FYVE, RhoGEF and PH domain containing 4)
- GBF1 (golgi brefeldin A resistant guanine nucleotide exchange factor 1)
- ICAM1 (intercellular adhesion molecule 1)
- IQSEC3 (IQ motif and Sec7 domain ArfGEF 3)
- ITSN1 (intersectin 1)
- KALRN (kalirin RhoGEF kinase)
- KIT (KIT proto-oncogene, receptor tyrosine kinase)
- MAL (mal, T cell differentiation protein (MAL blood group))
- MEF2A (myocyte enhancer factor 2A)
- MKI67 (marker of proliferation Ki-67)
- OBSCN (obscurin, cytoskeletal calmodulin and titin-interacting RhoGEF)
- PLXNB2 (plexin B2)
- RAB18 (RAB18, member RAS oncogene family)
- RAB31 (RAB31, member RAS oncogene family)
- RAB3GAP1 (RAB3 GTPase activating protein catalytic subunit 1)
- RAB3GAP2 (RAB3 GTPase activating non-catalytic protein subunit 2)
- RABGEF1 (RAB guanine nucleotide exchange factor 1)
- RAC1 (Rac family small GTPase 1)
- RALGPS1 (Ral GEF with PH domain and SH3 binding motif 1)
- RAP1GDS1 (Rap1 GTPase-GDP dissociation stimulator 1)
- RAPGEF1 (Rap guanine nucleotide exchange factor 1)
- RHOA (ras homolog family member A)
- RHOC (ras homolog family member C)
- RHOG (ras homolog family member G)
- RHOJ (ras homolog family member J)
- RIN3 (Ras and Rab interactor 3)
- RINL (Ras and Rab interactor like)
- SLC2A4 (solute carrier family 2 member 4)
- SLC2A4RG (SLC2A4 regulator)
- SOS1 (SOS Ras/Rac guanine nucleotide exchange factor 1)
- TIAM1 (TIAM Rac1 associated GEF 1)
- TNFRSF12A (TNF receptor superfamily member 12A)
- TRAF2 (TNF receptor associated factor 2)
- TRIO (trio Rho guanine nucleotide exchange factor)
- VAV1 (vav guanine nucleotide exchange factor 1)
- VAV2 (vav guanine nucleotide exchange factor 2)
